# nuclear body

Organism: Nakaseomyces glabratus CBS 138
Source: Gene Ontology annotations
Aspect: cellular component
Evidence codes: IEA electronic annotation

Membraneless organelle present in the nucleoplasm and usually visible by confocal microscopy.

Genes annotated directly (2):
- CAGL0J02200g: located in, IEA
- CAGL0L09020g: located in, IEA

Further genes annotated to more specific terms (3):
CAGL0E02585g CAGL0L02277g CAGL0H04411g

Identifier: GO:0016604
Parent terms: is a intracellular membraneless organelle; part of nucleoplasm
Child terms with annotated genes: nuclear exosome focus (4)
